Curated Gene Ontology annotations of one organism
Evidence codes: EXP inferred from experiment; IDA direct assay; IGI genetic interaction; IMP mutant phenotype; ISS sequence or structural similarity

NADPH-hemoprotein reductase activity (molecular function, GO:0003958)
- FUM6 (Bifunctional cytochrome P450/NADPH--P450 reductase): enables, ISS

aldehyde dehydrogenase (NAD+) activity (molecular function, GO:0004029)
- FUS7 (Putative aldehyde dehydrogenase FUS7): enables, ISS

myo-inositol transmembrane transporter activity (molecular function, GO:0005365)
- FST1 (Myo-inositol transporter FST1): enables, IGI with UniProtKB:P30605 PMID:27195938

oxidoreductase activity, acting on paired donors, with incorporation or reduction of molecular oxygen, reduced flavin or flavoprotein as one donor, and incorporation of one atom of oxygen (molecular function, GO:0016712)
- FUM6: enables, ISS

fumonisin biosynthetic process (biological process, GO:1900541)
- FUM3 (Dioxygenase FUM3): involved in, IMP PMID:15066782
- FUM7 (Dehydrogenase FUM7): involved in, IMP PMID:17147424
- FUM15 (Cytochrome P450 monooxygenase FUM15): involved in, IMP PMID:12620260
- FUM14 (Nonribosomal peptide synthetase 8): involved in, IDA PMID:16489749
- FUM11 (Tricarboxylate transporter FUM11): involved in, IMP PMID:17147424
- FUM1 (Highly reducing polyketide synthase FUM1): involved in, IMP PMID:10413619
- FUM13 (NAD-dependent epimerase/dehydratase FUM13): involved in, IMP PMID:12720383
- FUM6: involved in, IMP PMID:11728154
- FUM8 (Aminotransferase FUM8): involved in, IMP PMID:11728154
- FUM2 (Cytochrome P450 monooxygenase FUM2): involved in, IMP PMID:16536629
- FUM10 (Acyl-CoA synthetase FUM10): involved in, IMP PMID:17147424

myo-inositol import across plasma membrane (biological process, GO:1904679)
- FST1: involved in, IGI with UniProtKB:P30605 PMID:27195938

positive regulation of fumonisin biosynthetic process (biological process, GO:1900685)
- FUM21 (Fumonisin cluster-specific transcription factor FUM21): involved in, IDA PMID:17483290

cytoplasm (cellular component, GO:0005737)
- VELB (Velvet complex subunit 2): located in, ISS
- VE1 (Developmental and secondary metabolism regulator VE1): located in, ISS

endoplasmic reticulum (cellular component, GO:0005783)
- FUM15: located in, EXP PMID:39704544
- FUM16 (Palmitoyl-CoA ligase FUM16): located in, EXP PMID:39704544
- FUM8: located in, EXP PMID:32546615

endoplasmic reticulum membrane (cellular component, GO:0005789)
- FUM17 (Sphingosine N-acyltransferase-like protein FUM17): located in, EXP PMID:32546615
- FUM18 (Ceramide Synthase FUM18): located in, EXP PMID:32546615; located in, EXP PMID:39704544

extracellular region (cellular component, GO:0005576)
- FUS4 (Secreted aspartic protease FUS4): located in, ISS
- LCP1 (Non-secreted LysM effector LCP1): located in, EXP PMID:36126492

nucleus (cellular component, GO:0005634)
- VELB: located in, ISS
- LAE1 (Secondary metabolism regulator LAE1): located in, ISS
- sge1 (Global transcription regulator sge1): located in, ISS
- StuA (Cell pattern formation-associated protein StuA): located in, ISS
- VE1: located in, ISS

plasma membrane (cellular component, GO:0005886)
- FUB11 (Efflux pump FUB11): located in, ISS
- FST1: located in, IDA PMID:20854112
- LCP1: located in, EXP PMID:36126492

vacuole (cellular component, GO:0005773)
- LCP1: located in, EXP PMID:36126492

Organism: Fusarium verticillioides 7600
